ZFP14
Homo sapiens, Harmonizome dataset Pathway Commons Protein-Protein Interactions

ZFP14 zinc finger protein.  (NCBI Entrez Gene Database, 57677)

Link: http://www.ncbi.nlm.nih.gov/gene/57677
Set type: interacting protein
Association: protein-protein associations from low-throughput or high-throughput protein-protein interaction data
Measurement: association by data aggregation

Genes (20):
ZNF33A, CSNK2B, ZNF267, CDK11A, CDKN2A, ZNF460, RBM25, PRPF40A, ZNF875, CSNK2A2, PSMD1, KPNB1, NOP58, A2M, NRF1, ARK2N, ZNF510, KPNA2, CSNK2A1, UBC
